Organism: Homo sapiens
Source: RegNetwork

Targets (2):
HOXB8, GMNN

Regulator: HOXC9 (homeobox C9)
